GO term: monoatomic cation transmembrane transporter activity
Species: Xenopus laevis
Database: Gene Ontology annotations
Description: Enables the transfer of cation from one side of a membrane to the other.
Identifier: GO:0008324
Synonyms: transmembrane cation transporter activity
Parent terms: is a monoatomic ion transmembrane transporter activity
Child terms with annotated genes: monoatomic cation channel activity (225); proton transmembrane transporter activity (104); solute:monoatomic cation symporter activity (44); ATPase-coupled monoatomic cation transmembrane transporter activity (68); monoatomic cation efflux transmembrane transporter activity (2); metal ion transmembrane transporter activity (322); amino acid:monoatomic cation antiporter activity (1)
Aspect: molecular function
Further genes annotated only to more specific terms: 432
Evidence codes: IEA electronic annotation

Genes annotated directly: enables, IEA (38):
slc12a2.S, slc30a9.L, trpm3.S, slc41a2.S, slc30a7.L, slc5a1.2.L, mcoln3.L, slc30a4.L, mcoln1.L, slc30a1.L, slc30a8.S, slc41a3.L, slc30a6.S, trpm3.L, slc30a5.L, slc30a3.L, slc30a5.S, mcoln3.S, slc12a1.L, slc30a8.L, slc30a9.S, slc12a2.L, slc41a3.S, slc30a7.S, XB5937757.L,
slc30a6.L, slc41a2.L, slc41a1.S, slc30a4.S, slc30a2.S, slc12a3l.S, trpm7.S, trpm6.L, slc30a2.L, mcoln2.L, slc30a10.S, slc30a1.S, slc30a10.L
